Organism: Sus scrofa
Source: Gene Ontology annotations
Aspect: biological process
Evidence codes: IEA electronic annotation; ISS sequence or structural similarity

Genes annotated directly (4):
- EIF2AK3 (eukaryotic translation initiation factor 2 alpha kinase 3): involved in, IEA
- SELENOS (selenoprotein S): involved in, IEA
- TMCO1 (transmembrane and coiled-coil domains 1): involved in, ISS
- WFS1 (wolframin ER transmembrane glycoprotein): involved in, IEA

GO term: ER overload response
The series of molecular signals initiated by the accumulation of normal or misfolded proteins in the endoplasmic reticulum and leading to activation of transcription by NF-kappaB.
Identifier: GO:0006983
Synonyms: endoplasmic reticulum overload response; EOR; ER-overload response
Parent terms: is a ER-nucleus signaling pathway; is a response to endoplasmic reticulum stress; is a cellular response to biotic stimulus
